PATL1
Homo sapiens, miEAA, miRTarBase mature

microRNAs (30):
- hsa-miR-3665
- hsa-miR-548g-5p
- hsa-miR-3173-3p
- hsa-miR-885-3p
- hsa-miR-148b-3p
- hsa-miR-1468-3p
- hsa-miR-548x-5p
- hsa-miR-455-5p
- hsa-miR-4698
- hsa-miR-4753-3p
- hsa-miR-6891-5p
- hsa-miR-548aw
- hsa-miR-6809-3p
- hsa-miR-19b-3p
- hsa-miR-33a-3p
- hsa-miR-657
- hsa-miR-6815-5p
- hsa-miR-4666a-5p
- hsa-miR-548aj-5p
- hsa-miR-6865-5p
- hsa-miR-297
- hsa-miR-196a-5p
- hsa-miR-19a-3p
- hsa-miR-130b-5p
- hsa-miR-152-3p
- hsa-miR-567
- hsa-miR-4519
- hsa-miR-148a-3p
- hsa-miR-548f-5p
- hsa-miR-3714
